endosomal lumen acidification
Mus musculus, Gene Ontology annotations

Any process that reduces the pH of the endosomal lumen, corresponding to an increase in hydrogen ion concentration.

Identifier: GO:0048388
Parent terms: is a intracellular pH reduction; part of endosome organization
Aspect: biological process
Evidence codes: IEA electronic annotation; IMP mutant phenotype; ISO sequence orthology; ISS sequence or structural similarity

Genes annotated directly (4):
- Aqp11 (aquaporin 11): acts upstream of or within, IMP PMID:16107722
- Tmem9 (transmembrane protein 9): involved in, ISS; IEA; ISO
- Fasl (Fas ligand): involved in, ISO; IEA
- Rnasek (ribonuclease, RNase K): involved in, ISS; ISO
